chemical homeostasis
Homo sapiens, miEAA, miRPathDB GO Biological process mature

microRNAs (33):
hsa-miR-4670-5p, hsa-miR-3177-3p, hsa-miR-125a-5p, hsa-miR-29b-3p, hsa-miR-34a-5p, hsa-miR-4278, hsa-miR-130a-3p, hsa-miR-9-5p, hsa-miR-1-5p, hsa-miR-3201, hsa-miR-6716-3p, hsa-miR-365a-3p, hsa-miR-206, hsa-miR-203a-3p, hsa-miR-145-5p, hsa-miR-33b-5p, hsa-miR-22-3p, hsa-miR-31-5p, hsa-miR-6886-3p, hsa-miR-302a-5p, hsa-miR-33a-5p, hsa-miR-21-5p, hsa-miR-301b-3p, hsa-miR-1-3p, hsa-miR-199a-3p,
hsa-miR-125b-5p, hsa-miR-200c-3p, hsa-miR-223-3p, hsa-miR-27a-3p, hsa-miR-196b-5p, hsa-miR-451a, hsa-miR-126-3p, hsa-miR-185-5p
